stathmin
Homo sapiens, Harmonizome dataset GeneRIF Biological Term Annotations

Set type: biological term
Association: gene-biological term associations from literature-supported statements describing functions of genes
Measurement: association by literature curation

Genes (32):
- AKT1 (AKT serine/threonine kinase 1)
- BIRC5 (baculoviral IAP repeat containing 5)
- BRCA1 (BRCA1 DNA repair associated)
- CDKN1B (cyclin dependent kinase inhibitor 1B)
- CPAP (centrosome assembly and centriole elongation protein)
- CRKL (CRK like proto-oncogene, adaptor protein)
- EEF1A1 (eukaryotic translation elongation factor 1 alpha 1)
- EGR1 (early growth response 1)
- FOXM1 (forkhead box M1)
- GSK3B (glycogen synthase kinase 3 beta)
- GSTP1 (glutathione S-transferase pi 1)
- HIF1A (hypoxia inducible factor 1 subunit alpha)
- JAG1 (jagged canonical Notch ligand 1)
- MAP4 (microtubule associated protein 4)
- MAPT (microtubule associated protein tau)
- NFKB1 (nuclear factor kappa B subunit 1)
- PIK3CG (phosphatidylinositol-4,5-bisphosphate 3-kinase catalytic subunit gamma)
- PPP4C (protein phosphatase 4 catalytic subunit)
- PTGS2 (prostaglandin-endoperoxide synthase 2)
- PTP4A3 (protein tyrosine phosphatase 4A3)
- RLIM (ring finger protein, LIM domain interacting)
- SIVA1 (SIVA1 apoptosis inducing factor)
- SPAST (spastin)
- SPP1 (secreted phosphoprotein 1)
- STAT3 (signal transducer and activator of transcription 3)
- STMN1 (stathmin 1)
- STMN3 (stathmin 3)
- TGFB2 (transforming growth factor beta 2)
- TLR3 (toll like receptor 3)
- TP53 (tumor protein p53)
- UHMK1 (U2AF homology motif kinase 1)
- VEGFA (vascular endothelial growth factor A)
